mmu-miR-434-3p
Mus musculus, Enrichr library TargetScan microRNA 2017

Set type: predicted targets of a microRNA
Resource: http://www.targetscan.org/

Genes (1604):
A1cf, Aak1, Aarsd1, Aasdhppt, Aatk, Abat, Abca13, Abca9, Abcc3, Abcc4, Dcc, Abhd1, Abhd12b, Abhd14b, Abi1, Abi3bp, Abl2, Ablim1, Acp3, Acsl4, ACSM2A, Actc1, Actr1a, Acvr2b, Adam22,
Adamts18, Adamtsl3, Adcy1, Adcy3, Adgrd1, Adgrf1, Adgrl4, Adipor2, ADSS, Aff2, Aff4, Agfg1, Ago1, Ago4, Agtr1a, Agtrap, Aida, Aimp2, Aipl1, Ak3, Akain1, Akap5, Aktip, Alcam, Aldh7a1,
Alg10, Amer1, Ampd3, Amtn, Angel1, Angpt1, Angptl1, Ank1, Ank3, Ankfy1, Ankrd13a, Ankrd13c, Ankrd22, Ankrd26, Ankrd33b, Ankrd34b, Ankrd46, Ano3, Ano5, Anp32e, Antkmt, Antxr2, Anxa3, Ap1g1, Ap2a2,
Ap5m1, Apc, APCDD1L, Apool, Appl1, Aqp2, Arg1, Arhgap19, Arhgap24, Arhgap26, Arhgap28, Arhgap31, Arhgap36, Arhgap5, Arhgef18, Arhgef3, Arid2, Arid4b, Arih1, Arl2bp, Arl4a, Arl5b, Armc2, Arnt2, Arpc2,
Arpin, Asb5, Asph, Asxl3, Atad1, Atad5, Atg101, Atg2b, Atg4a, Atoh8, Atp2a2, Atp2b4, Atp6v1g2, Atp7b, Atp8b2, Atpaf1, Atrnl1, Atxn1l, Atxn2, Atxn7, Axin2, Axl, Azi2, Azin1, B3galnt1,
B3galt2, B3galt5, B3galt6, B3gnt3, B4galt1, B4galt6, Bach1, Bach2, Bbip1, Bbof1, Bbs10, Bcap29, Bcl11a, Bcl11b, Bcl2, Bcl2l13, Bdnf, Bdp1, Bhlhe22, Bhlhe41, Bin1, Bloc1s6, Bmp2, Bmp7, Bnc2,
Boll, Bpnt2, Brd2, Brk1, Brpf1, Brwd3, Btaf1, Btf3l4, C11ORF95, C14ORF177, C16ORF52, C17ORF102, C18ORF63, C19ORF12, C1galt1, C1ORF141, C1ORF21, C21ORF62, C2cd2, C2ORF71, C3ORF22, C3ORF38, C5ar2, C5ORF63, C6ORF120,
C7ORF26, C8ORF34, C8ORF86, Cab39l, Cacna1c, Cacna1e, Cacna2d2, Cadm2, Calcr, Cald1, Canx, Capn7, Caprin1, Capza2, Cbl, Cbll1, Cbr4, Cbx3, Cbx5, Ccar1, Ccbe1, Ccdc141, Ccdc25, Ccdc3, Ccdc66,
Ccdc8, Ccdc88a, Ccer1, Ccn4, Ccnb1, Ccnd2, Ccne2, Ccnf, Ccng2, Ccnj, Ccnl1, Ccnl2, Ccnt2, Ccpg1, Ccsap, Cd151, Cd22, Cd226, Cd244a, Cd34, Cd44, Cd74, Cd84, Cd9, Cdc25b,
Cdc50a, Cdc73, Cdcp1, Cdh6, Cdk14, Cdk6, Cdrt4, Cdv3, Cebpg, Celf2, Celf6, CENPBD1, Cep63, Cep68, Cep85l, Cep97, Cerkl, Cfap263, Cftr, Cggbp1, Cgn, Champ1, Chd6, Chd7, Chic1,
Chl1, Chmp7, CHRFAM7A, Chrna7, Chrne, Chst11, Chtf8, Churc1, Clca1, Clcn4, Clcn6, Cldn12, Cldn16, Cldn19, Cldn22, Cldn8, Clec12b, Clec4e, Clip3, Clmn, Clp1, Clstn2, Cluh, Cmpk2, Cmtm4,
Cngb3, Cnnm2, Cnnm3, Cnot6l, Cnr1, Cnst, Cntn1, Cntnap1, Cntnap2, Coa7, Coch, Col12a1, Col1a1, Col23a1, Col4a3, Col4a5, Colgalt1, Corin, Coro6, Cox11, Cpeb2, Cpeb4, Cpt1a, Crct1, Creb5,
Crebbp, Crhr2, Crls1, Cryz, Csdc2, Csgalnact2, Csmd1, Csrnp3, Cst8, Ctbp2, Ctcfl, Ctnnbip1, Ctnnd1, Ctns, Ctps2, Cttnbp2nl, Cul3, Cux1, Cuzd1, Cxcl2, Cxcl3, Cyb561a3, Cyb5r1, Cylc2, Cyp20a1,
Cyp26b1, Cystm1, DAZ1, DAZ2, DAZ3, DAZ4, Dazap1, Dazl, Dbndd1, Dcaf12l2, Dcaf17, Dcaf6, Dclk1, Dclre1b, Dcp2, Dctn4, Ddhd1, Dele1, Dennd1b, Dera, Dgcr2, Dgkq, Dhtkd1, Dhx15, Dicer1,
Dido1, Diras2, Disc1, Dlgap2, Dmrt1, Dnajb11, Dnajb12, Dnajb4, Dnajc19, Dnajc21, Dnajc25, Dnajc3, Dnal1, Dnm3, Dock1, Dock7, Dock9, Dok6, Dph6, Dpp8, Dpyd, Drp2, Dscc1, Dtna, Dync1li2,
Dynlt5, Dyrk2, Echdc3, Ect2l, Eda2r, Edem1, Edil3, Edn3, Ednra, Ednrb, Eef2k, Eeig2, Efcab14, Efnb1, Efr3a, Egflam, Egr3, Ehd1, Ehhadh, Eif1ax, Eif2ak4, Eif2b3, Eif3l, Eif4e3, Eif4enif1,
Eif4g3, Elac2, Elavl1, Elk4, Elmod2, Elovl5, Emb, Eml4, Enah, Enpp4, Enpp6, Entpd1, Entpd7, Eogt, Ep300, Epha2, Epha3, Epha4, Epha7, Epm2aip1, Erbb4, Erc1, Ercc4, Ereg, Ergic1,
Ermn, Ermp1, Erp27, Esr1, Esrrb, Etnk1, Exd2, Exoc5, Exph5, Eya1, Faim2, Fam107b, Fam110b, Fam114a2, Fam117b, Fam124b, FAM133A, Fam135b, Fam168a, Fam220a, Fancf, Far1, Fat3, Fblim1, Fbln1,
Fbln5, Fbn1, Fbxl20, Fbxl7, Fbxo22, Fbxo28, Fbxo33, Fbxo45, Fgd4, Fgd6, Fgf1, Fgf12, Fgf13, Fhip2a, Fibin, Fign, Filip1, Fiz1, Fkbp1a, Fkbp5, Fkrp, Flrt2, Flt1, Flvcr2, Fmn1,
Fmnl3, Fn1, Fnip2, Folr2, Fosb, Foxa1, Foxj2, Foxl1, Foxn2, Foxn3, Foxo1, Foxp1, Foxp2, FPGT-TNNI3K, Fras1, Frat1, Frmd4a, Frmd6, Fstl4, Fstl5, Fut4, Fut9, Fxn, Fxr1, Fyco1,
Fyttd1, Fzd3, Fzd4, G2e3, G6pc2, Gabbr2, Gabpa, Gabra3, Gabra4, Gabrb3, Gabrg1, Gadl1, Galm, Galnt10, Gas7, Gata4, Gcc1, Gcnt2, Gcnt4, Gdf11, Gdpd2, Gem, Gfod1, Gfpt1, Ggt6,
Gins4, Gipc2, Git2, Gja1, Gja5, Gjd3, Gk, Gldc, Glipr2, Glis3, Glo1, Gls2, Glt1d1, Glt8d2, Glyatl3, Gm39501, Gmfb, Gna13, Gnai3, Gnb1l, Gng4, Gnrhr, Gon7, Gopc, Gpat4,
Gpatch8, Gpc4, Gpm6a, Gpr137c, Gpr156, Gpr179, Gpr34, Gpr65, Gpr82, Gpr85, Gria4, Grk3, Grsf1, Gstcd, Gtf2a1l, Gtf2a2, Gtpbp10, Gxylt2, Gzf1, Habp2, Hcn1, Hcn4, Hdac8, Hdac9, Hdgf,
Hectd4, Hecw1, Hepacam2, Herc3, Herpud1, Hexim1, Hif1an, Hif3a, HLA-DMB, Hlcs, Hltf, Hmcn1, Hmga2, Hmgn1, Hmgn5, Hnrnpa2b1, Hnrnpd, Hnrnpk, Hnrnpu, Hnrnpul2, Homez, Hook3, Hoxa1, Hoxa11, Hoxb6,
Hoxd11, Hps3, Hs2st1, Hs3st4, Hs6st1, Hs6st2, Hsd17b12, Hsf2bp, Htr2c, Htt, Hycc2, Hyou1, Dap, Id2, Iffo2, Ifnk, Igf1, Igf2bp1, Igf2bp3, Ikzf1, Ikzf2, Il17rd, Il18r1, Il1b, Il1rap,
Il1rn, Il25, IL26, Il6st, Inhbe, Inka2, Ino80d, Insig1, Insl6, Insr, Ints6, Invs, Ipcef1, Ipo7, Iqgap1, Irag1, ISY1-RAB43, Itga1, Itga10, Itga6, Itgav, Itgb8, Jam3, Jcad, Jup,
Kank2, Kat6a, Katnip, Kazn, Kcna6, Kcne3, Kcne4, Kcne5, Kcnh1, Kcnh8, Kcnj1, Kcnj11, Kcnj12, Kcnj13, Kcnj16, Kcnj3, Kcnk6, Kcnn3, Kcnq3, Kcns1, Kcns3, Kcnv2, Kctd21, Kctd9, Kdm4c,
Kdm5c, Kdm7a, Khdrbs3, KIAA0930, KIAA1147, KIAA2026, Kif1b, Kif21a, Kif5c, Kitl, Klb, Klf12, Klf3, Klf9, Klhdc7a, Klhl23, Klhl24, Klhl28, Klhl31, Klhl42, Klhl5, Klk7, Kpna1, Kpna3, Kpna6,
Krt34, Kxd1, Lamp2, Lamp3, Lca5, Lclat1, Lcn6, Lcor, Lcorl, Ldlrad4, Lemd3, Leng8, Lepr, Letm1, Lgi2, Lgr4, Lhfpl3, Lhx1, Limd1, Lims1, Lingo3, Lmln, Lnx2, Lpgat1, Lpin2,
Lpl, Lrba, Lrch1, Lrit3, Lrp8, Lrrc10, Lrrc31, Lrrc55, Lrrc56, Lrrc58, Lrrc75b, Lrrtm3, Lsamp, Lsm11, Lsm14a, Lsmem1, Ltb4r1, Ltb4r2, Luzp1, Lypla1, Lypla2, Lysmd1, Lyve1, Lyz1, Lzts1,
Maco1, Macrod2, Madd, Magi3, Magt1, Map1lc3b, Map2, Map3k21, Map3k7, Map9, Mapk14, Mapkapk5, Mapkbp1, Mapre1, Marchf1, Marchf5, Marcksl1, Marf1, Masp1, Matr3, Mb21d2, Mbl2, Mblac2, Mbnl1, Mbnl3,
Mboat7, Mcc, MCCD1, Mcm8, Mcm9, Mctp2, Mecp2, Med13l, Mef2c, Megf10, Meioc, Meis3, Metap1, Mettl8, Mex3a, Mfap5, Mfhas1, Mgam, Mgst3, Mib1, Micos10, Mid1ip1, Mid2, Mier1, Mier3,
Mims1, Mipol1, Mitf, Mkln1, Mkrn1, Mkx, Mlh3, Mlxip, Mmaa, Mmd, Mmp14, Mmp16, Mmrn1, Mmut, Mob3b, Mgat2, Mon2, Morf4l2, Mospd1, Mpc1, Mpg, Mpzl1, Mrpl4, Mrtfb, Ms4a2,
MS4A6A, Msl2, Mss51, Mtmr4, Mtss1, Muc16, Mybph, Mynn, Myo16, Myo5b, Myocd, Naa25, Naa38, Nadk2, Naga, Nanos1, Napepld, Nbea, Ncaph, Ncbp2, Ncdn, Nck1, Ncoa3, Ndfip1, Ndufb5,
Nedd4l, Nek9, Nell2, Neto1, Neurod4, Nexmif, Nfasc, Nfs1, Nfx1, Nfxl1, Ngfr, Nipal4, Nkd1, Nktr, Nkx2-1, Nkx3-1, Nme7, Nob1, Nphs2, Cnp, Npr3, Nptx1, Nptxr, Nr2f2, Nr3c2,
Nr4a2, Nr4a3, Nras, Nsd1, Nsd2, Nsd3, Nsl1, Ntrk2, Nucks1, Nudt15, Nufip1, Nufip2, Nwd2, Nxpe3, Odf2l, Ogn, Olfm4, Olfml2a, Oma1, Onecut2, Opcml, Opn5, Or2h1, Orc2, Osbpl1a,
Osbpl6, Osbpl8, Osmr, Otulin, P2ry1, P4ha1, Pabir1, Pabpc4l, Pacs2, Pak2, Pakap, Palld, Pank3, Pag1, Paqr3, Paqr8, Parg, Parp1, Parp8, Parpbp, Parvg, Pasd1, Pate2, Patz1, Pawr,
Pax6, Pax8, Pbx1, Pcdh15, Pcdh17, Pcdh9, Pcdhb3, Pclo, Pcnp, Pcnx4, Pcsk9, Pcyox1l, Pdcd4, Pdcd7, Pde12, Pde4b, Pde5a, Pde7a, Pde8b, Pdk1, Pdk3, Pdk4, Pdlim5, Pdpk1, Pdpr,
Pdxk, Pdzrn4, Peli1, Perp, Pfkfb2, Pfkfb4, Pgap1, Pgap4, Pgm2l1, Pgm3, Phex, Phf20, Phf20l1, Phf24, Phf8, Phip, Phka1, Phlda1, Phlpp2, Pi15, Pianp, Pif1, Pik3c2a, Pik3r3, Pim2,
Pim3, Pip4k2a, Pitx1, Pkd1l1, Pkhd1, Pkp2, Pla2g12a, Pla2g2d, Pla2g5, Plaa, Plag1, Plagl2, Plcb1, Plcl1, Pld2, Pld5, Plekha8, Plekhg1, Plekhj1, Plekhm3, Plin1, Plod1, Plpp6, Pls3, Plxna4,
Pmpcb, Pnck, Poglut2, Pola1, Poldip2, Polr2d, Polr2g, POLR2J2, POLR2J3, Polr2l, Popdc1, Pou2f1, Pou2f2, Pou3f2, Ppara, Ppargc1a, Ppic, Ppip5k2, Ppm1b, Ppm1e, Ppm1m, Ppp1r16a, Ppp1r16b, Ppp1r17, Ppp1r21,
Ppp1r3a, Ppp1r9a, Ppp2r3a, Ppp2r5c, Ppp6c, Prc1, Prcp, Prdm16, Prdm2, Prdx6, Prelp, Mbp, Prg2, Prkaa2, Prkag2, Prkce, Prkcq, Pkd2, Prlr, Prpsap1, Prpsap2, Prr11, Prr14l, PRR23B, Prrc2c, Prtg,
Psapl1, Psat1, Ptafr, Ptch1, Ptchd1, Ptchd4, Ptk2, Ptpn2, Ptpn9, Ptprb, Ptprf, Ptprt, Pum2, Purb, Pus3, Pxdn, Pxn, Qki, Qrich1, Qrsl1, Qtman, Rab11fip2, Rab11fip4, Rab12, Rab15,
Rab1a, Rab27b, Rab2a, Rab34, Rab35, Rab3b, Rab3gap2, Rab43, Rab5a, Rab6a, Rab6b, Rab8b, Rab9b, Rabep1, Rabif, Racgap1, Rad23b, Rad9a, Rag1, Rai14, Ralb, Ralgps2, Ranbp9, Rap2b, Rap2c,
Raph1, Rasa3, Rasal2, Rasd1, Rasl12, Rassf10, Rassf6, Rbbp6, Rbm19, Rbms1, Rbms2, Rbms3, Rbmxl2, Rbsn, Rc3h1, Rcan2, Reps1, Reps2, Rest, Retreg1, Rftn2, Rgr, Rgs18, Rgs5, Rgs6,
Rgs9bp, Rhoh, Rhoq, Rimkla, Rims1, Rlim, Rnd2, Rnf111, Rnf114, Rnf125, Rnf139, Rnf144a, Rnf169, Rnf180, Rnf182, Rnf2, Rnf214, Ro60, Ror2, Rpl15, Rps25, Rps6ka6, Rrp15, Rsph4a, Rspo3,
Rsrc2, Rtl8b, Rwdd3, Sack1c, Sacs, Sall3, Samd12, Sap30l, Saraf, Sash1, Sav1, Saxo2, Scaf11, Scai, Scara3, Cd36, SCD5, Scel, Scfd2, Scg3, Scn11a, Scn1a, Scyl2, Sdc2, Sdk2,
Sdr42e1, Sec11a, Sec16a, Sec22a, Sec62, Sec63, Sel1l3, Sele, Selenot, Sema3a, Sema4f, Sema5a, Sema6b, Sema6d, Senp6, Serbp1, Serf2, Serinc1, Serinc5, Serpinb5, Serping1, Sertad2, Sestd1, Setd1b, Setd2,
Setd6, Sf3b3, Sfpq, Sfrp1, Sfxn2, Sgcd, Sgk2, Sgpp2, Sh2d3c, Sh3tc2, Shc3, Shc4, Shisa6, Shoc2, Shroom2, Shroom3, Shroom4, Sidt1, Sim1, Sipa1l2, Skap2, Ski, Sla2, Slc10a2, Slc10a7,
Slc11a2, Slc12a1, Slc12a2, Slc13a1, Slc16a12, Slc17a6, Slc17a8, Slc19a2, Slc1a3, Slc22a15, Slc24a4, Slc25a15, Slc25a16, Slc25a24, Slc25a33, Slc25a45, Slc26a4, Slc2a12, Slc30a10, Slc30a4, Slc30a8, Slc35a3, Slc35d3, Slc35e2, SLC35E2B,
Slc35f6, Slc38a1, Slc38a2, Slc38a4, Slc39a10, Slc4a1, Slc4a7, Slc5a12, Slc5a3, Slc6a3, Slc7a14, Slc7a1, Slc8a3, Slc9a6, Slc9b2, Slco3a1, Slfn5, Slitrk4, Slu7, Smad4, Smad7, Smarcc2, Smc1a, Smc5, Smco3,
Smg1, Smim15, Smpx, Smyd1, Sned1, SNHG28, Snn, Sntb2, Sntn, Snx18, Snx27, Snx31, Soat1, Socs4, Socs5, Socs6, Son, Sorbs2, Xdh, Sos1, Sowaha, Sox1, Sox11, Sox17, Sox6,
Sp1, Sp4, Spata13, Spata18, Spice1, Spint1, Spire1, Spocd1, Spon1, Spopl, Sprn, Spryd4, Sptbn4, Sptlc3, Spty2d1, Srd5a1, Srd5a2, Srek1, Srgap3, Srl, Srp9, Srprb, Srr, Srsf1, Srsf6,
Srxn1, Ss18l1, St3gal1, St8sia2, St8sia4, Stam, Stard9, Stat1, Stat3, Steap2, Stk3, Stmn2, Ston1, STON1-GTF2A1L, Stpg1, Strada, Stt3a, Stx17, Stx7, Stxbp5, Stxbp6, Styx, Sulf1, Sumo1, Supt4a,
Supt7l, Susd5, Suz12, Svip, Sybu, Syncrip, Synj2bp, Synpo, Synpo2, Syt16, Syt9, Szt2, Tab1, Taf5, Tafa2, Tal1, Tanc1, Tanc2, Tbc1d1, Tbc1d10a, Tbc1d14, Tbc1d5, Tbc1d8, Tcaf1, Tcaim,
Me1, Tcf12, Tcf21, Tcf24, Tcf4, Tchh, Tenm1, Tenm2, Tenm4, Tent4a, Polk, Terb2, Tex22, Tfec, Tfpi2, Tfrc, Tgfb2, Tgfbr2, Thap1, THAP9, Thbd, Thbs2, Thg1l, Thrb, Thsd4, Thsd7a, Timeless,
Timm8b, Timp2, Tjp1, Tll2, Tlr7, Tm4sf4, Tm9sf3, Tm9sf4, Tmcc3, Tmco1, Tmed5, Tmem106b, Tmem121b, Tmem126b, Tmem128, Tmem132b, Tmem132d, TMEM133, Tmem164, Tmem170b, Tmem178, Tmem181a, Tmem182, Tmem185b, Tmem200b,
Tmem220, Tmem236, Tmem252, Tmem26, Tmem263, Tmem33, Tmem47, Tmem52b, Tmem64, Tmem80, Tmod1, Tmod3, Tmsb4x, Tmtc3, Tnfaip6, Tnks2, Tnmd, Tnni3k, Tnrc6c, Tom1l2, Tomm34, Tomm5, Tomm7, Topaz1, Topors,
Tor1aip2, TP63, Tppp, Tpr, Tpx2, Tra2b, Traf4, Traf6, Trappc13, Trappc6b, Trdmt1, Trdn, Trim25, Trim32, Trim33, Trim36, Trim66, Trim9, Trio, Triobp, Trmt112, Trp53inp1, Trpc3, Trps1, Tshz1,
Tspan13, Tspan17, Tspan18, Ttc39b, Ttc39c, Tub, Tubd1, Tubgcp4, Tusc1, TVP23C-CDRT4, Twsg1, Txlnb, Txlng, Txndc5, U2surp, Uba3, Ubac2, Ube2d3, Ube2d4, Ube2e1, Ube2g1, Ube2j1, Ucp3, Unc13c, Unc5c,
Upk3bl, Uqcc3, Uqcrb, Urb2, Usp13, Usp15, Usp29, Usp31, Usp37, Usp44, Usp45, Usp50, Ust, UTP14C, Utp23, Vamp3, Vangl1, Vapb, Vash2, Vat1l, Vezf1, Vgll3, Vit, Vps13c, Vps26a,
Vps26b, Vps37a, Vps37b, Vps41, Vps4b, Vps53, Vsx1, Vti1a, Washc4, Wbp2nl, Wdr20, Wdr26, Wdr33, Wdr36, Wdr44, Wdr7, Wdr76, Wif1, Wnk3, Wnt3a, Wnt5a, Wwc2, Xiap, Xpa, Yars1,
Yes1, Ythdf3, Zbtb10, Zbtb33, Zbtb34, Zbtb41, Zbtb44, Zbtb46, Zbtb7c, Zc4h2, Zcchc8, Zdhhc2, Zdhhc21, Zdhhc22, Zdhhc3, Zdhhc9, Zeb1, Zfand4, Zfand5, Zfp106, Zfp24, Zfp280c, Zfp287, Zfp322a, Zfp367,
Zfp382, Zfp46, Zfp503, Zfp62, Zfp629, Zfp652, Zfp706, Zfp74, Zfp830, Zic4, Zic5, Zkscan1, Zmiz2, Zmpste24, Zmynd19, ZNF398, ZNF621, ZNF780A, ZNF80, ZNF850, Znrf1, Zpld1, Zscan25, Zswim3, Zxdc,
Zyg11b
